Organism: Sus scrofa
Source: Gene Ontology annotations
Aspect: molecular function
Evidence codes: IBA biological aspect of ancestor; IEA electronic annotation

Genes annotated directly (1):
- GCDH: enables, IEA; IBA

GO term: glutaryl-CoA dehydrogenase activity
Catalysis of the reaction: glutaryl-CoA + 2 H+ + oxidized [electron-transfer flavoprotein] = (2E)-butenoyl-CoA + CO2 + reduced [electron-transfer flavoprotein].
Identifier: GO:0004361
Parent terms: is a acyl-CoA dehydrogenase activity
